TBP (TATA-box binding protein)
Homo sapiens, ChEA3 tissue library, heart

Content: genes co-expressed with the factor in samples of this tissue

Co-expressed genes (300):
POLR1C, RHOA, ALG8, HAUS8, COPS7B, PSMC3IP, SAP130, SAAL1, ZNF202, TMBIM6, TOE1, TMCO6, DROSHA, SCAF4, PSME3, TIMM10B, PRPF4, MBIP, ZNF746, ZBTB14, NBR2, R3HDM1, THRAP3, PHF12, CTCF,
HROB, DZANK1, AIRIM, AATF, PARP11, RFT1, SENP1, LAS1L, INTS14, PARN, CDC45, SUPT20H, CLK2, SMG8, CPAP, PAXIP1, C12orf43, MARS1, YTHDF1, SGPL1, PMS2, CSTF2, DCLRE1B, PSTK, PIP5K1A,
POLA2, NEMP1, DCAKD, SLC25A17, BTF3L4, PACRGL, TERF2, UMPS, BRAP, MASTL, RP11-762I7.5, TRAIP, ITSN1, CSNK2A2, TMEM39B, PPP1R10, CDK8, NHEJ1, PRKD1, NCOA5, ATP6V0A2, RNF4, STK35, SLBP, DUSP12,
CDKN2AIP, UBE2K, ZNF212, RNF34, DDX47, BRPF3, POLD3, RBBP8, RSL1D1, POM121C, HMGXB4, SENP2, MED1, POLR3C, NDE1, PSTPIP2, TPGS2, HDAC8, GORASP2, TTLL4, ETV5, NUP160, XPO7, ZNF134, MED12,
CEP89, STIL, COP1, SNX5, PAK1IP1, ZNF530, ACTR5, NFRKB, CDK5RAP1, EXO1, FSHR, CIT, PSMB7, RIOK1, ECD, TRIT1, SIN3A, SNIP1, SLC35B4, ZNF346, FIP1L1, RFWD3, NOLC1, TGFBRAP1, VAC14,
UTP25, CCDC77, NUP88, SPA17, RAN, POLR1B, FSAF1, C8orf33, NUP188, AHCYL1, MPHOSPH6, SLC35G1, UTP15, EZH2, CSE1L, DDX55, ZKSCAN5, FANCA, THOC5, H2AZ1, SLC4A1AP, SF3B2, DDX18, EBNA1BP2, RMP64,
RRM2, RAPGEFL1, COX19, ZFHX2, SMC1A, EIF2B1, USP39, RRP1B, AREL1, WDR75, ISG20L2, ZNF473, CASP2, SRSF2, AAAS, ZBTB39, RFC5, MAK16, AKAP8, GTF2H3, SP1, ZSWIM6, CHAMP1, DHDDS, CEP164,
ASIC1, LARS1, ZSCAN25, RFC3, ZNF597, NCOA6, HEATR6, KANSL2, TRIP4, PSMD6, CIP2A, LSM14A, POM121, GLI2, BCCIP, SYNRG, DYNLL1, DERL2, DDIAS, TTC31, PPP1R8, RNF111, MCM8, RNF214, PPRC1,
USP42, ZNF592, PLRG1, S100PBP, TRNAU1AP, DCLRE1C, URB2, ZBTB49, CFAP298, TLK2, CSTF3, JADE3, SPDL1, CTNND1, KIF23, GTF3C3, CEP72, NOP2, ZNF223, DDX20, SRPK1, PAICS, SEC61A2, APPL2, ANAPC7,
PRIM1, PIGO, ZSCAN21, KHDRBS1, CDC25A, MORN1, CLNS1A, BBS4, ZC4H2, CCNC, ZSCAN22, IDH1, MTRR, GART, USP14, CELF1, GTPBP4, MIS12, LDLRAD3, PUM1, IFT27, NUP50, APEX1, ELOF1, SMARCD1,
HASPIN, C5orf22, CDC6, FARP2, MED17, ALDH7A1, NIPA2, TJAP1, INTS9, NRBP1, PNN, BCL9, ZNF93, TDG, NIP7, CHAF1B, IMPACT, LRRC27, MRM2, SIRAL1, PIGC, NRP2, CSRNP2, RAD51AP1, STX18,
GATAD2B, BLM, TULP3, TCF7L2, SMARCA4, SKA1, RPL6, LARP1, SLC37A3, CPSF4, NCAPH, AP2B1, SRSF7, AADAT, NFYA, BAZ1B, WDR53, CREB3L2, YWHAE, TDP1, TTI1, AJUBA, GINS1, BCORL1, PHAF1
